Transcription factor: Dand5 (DAN domain family member 5, BMP antagonist)
Organism: Mus musculus
Source: TFLink, small-scale evidence

Targets (278):
- Cyp11a1: inferred by curator [TRRUST]; PMID 10459866, 9013760, 20371701, 29087512
- Cebpd (CCAAT/enhancer binding protein delta): inferred by curator [TRRUST]; PMID 20506344, 29087512, 17273900
- Nanos3: inferred by curator [TRRUST]; PMID 15180995, 12089157, 18252813, 29087512
- Zbtb14: inferred by curator [TRRUST]; PMID 9618270, 29087512
- Btk: inferred by curator [TRRUST]; PMID 8934542, 29087512
- Nes: inferred by curator [TRRUST]; PMID 15135078, 29087512
- Slc3a2: inferred by curator [TRRUST]; PMID 17023546, 29087512
- Acsbg1: inferred by curator [TRRUST]; PMID 29087512, 16125341
- Npr1: inferred by curator [TRRUST]; PMID 20864529, 24451378, 29087512
- Ghr: inferred by curator [TRRUST]; PMID 29087512, 11390427
- Nr4a3: inferred by curator [TRRUST]; PMID 29087512, 19843184, 9177279
- Rnf141: inferred by curator [TRRUST]; PMID 18584306, 29087512
- Ptgs1: inferred by curator [TRRUST]; PMID 12089157, 29087512
- Ptdss1: inferred by curator [TRRUST]; PMID 29087512, 21068393
- Gstk1: inferred by curator [TRRUST]; PMID 29087512, 25024375
- Bsg: inferred by curator [TRRUST]; PMID 29087512, 22678117, 11814679
- Tnk1: inferred by curator [TRRUST]; PMID 29087512, 19481140
- Cdk6: inferred by curator [TRRUST]; PMID 29087512, 20570586
- Sp1: inferred by curator [TRRUST]; PMID 29087512, 9164849
- Slc2a4: inferred by curator [TRRUST]; PMID 29087512, 22016564
- Sct: inferred by curator [TRRUST]; PMID 29087512, 17875929
- Myh11: inferred by curator [TRRUST]; PMID 8635248, 29087512
- Cd1d2: inferred by curator [TRRUST]; PMID 22419072, 29087512
- Esrra: inferred by curator [TRRUST]; PMID 12960079, 29087512
- Me1: inferred by curator [TRRUST]; PMID 9872397, 29087512
- Cd55: inferred by curator [TRRUST]; PMID 16951346, 29087512
- Nos3: inferred by curator [TRRUST]; PMID 15180995, 12089157, 18252813, 29087512
- Hspa1b: inferred by curator [TRRUST]; PMID 14766729, 29087512
- Sltm: inferred by curator [TRRUST]; PMID 10713700, 12473536, 29087512, 12569082, 21831840
- Aldh3a1: inferred by curator [TRRUST]; PMID 10591537, 29087512
- Ccnd3: inferred by curator [TRRUST]; PMID 10361118, 8661116, 29087512
- Runx2: inferred by curator [TRRUST]; PMID 19017640, 29087512
- Hdac7: inferred by curator [TRRUST]; PMID 20889501, 29087512
- Ucp3: inferred by curator [TRRUST]; PMID 24391766, 29087512
- Igfbp3: inferred by curator [TRRUST]; PMID 29087512, 11108271
- Kcna5: inferred by curator [TRRUST]; PMID 17660393, 29087512
- Bmp7: inferred by curator [TRRUST]; PMID 20375015, 29087512
- Lama1: inferred by curator [TRRUST]; PMID 15220343, 29087512, 12519763
- Tgfbr2 (transforming growth factor, beta receptor II): inferred by curator [TRRUST]; PMID 29087512, 12840808, 10766860
- Dnm1: inferred by curator [TRRUST]; PMID 29087512, 11809758
- Cdh5: inferred by curator [TRRUST]; PMID 21464949, 29087512
- Itga5: inferred by curator [TRRUST]; PMID 29087512, 21592318
- Cops5: inferred by curator [TRRUST]; PMID 29087512, 18593980
- Sult1a1: inferred by curator [TRRUST]; PMID 29087512, 9516473
- Fmr1: inferred by curator [TRRUST]; PMID 29087512, 25015265
- Sftpb: inferred by curator [TRRUST]; PMID 19096034, 29087512
- Cdk5r2: inferred by curator [TRRUST]; PMID 19437621, 29087512
- Tec: inferred by curator [TRRUST]; PMID 29087512, 19843184, 9177279
- Egfr: inferred by curator [TRRUST]; PMID 18007664, 29087512
- Csf2: inferred by curator [TRRUST]; PMID 11418664, 29087512
- Kit: inferred by curator [TRRUST]; PMID 29087512, 12239153
- Ces1d: inferred by curator [TRRUST]; PMID 29087512, 11337511
- Gfpt2: inferred by curator [TRRUST]; PMID 29087512, 11167021
- Myb: inferred by curator [TRRUST]; PMID 29087512, 2481264, 10567569
- Slc5a2: inferred by curator [TRRUST]; PMID 29087512, 20060848
- Ctse: inferred by curator [TRRUST]; PMID 29087512, 22134960
- Plaat5: inferred by curator [TRRUST]; PMID 29087512, 12054540
- Cldn19 (claudin 19): inferred by curator [TRRUST]; PMID 29087512, 15589828
- Ccna1: inferred by curator [TRRUST]; PMID 29087512, 23112860
- Ndrg1: inferred by curator [TRRUST]; PMID 29087512, 17909017
- Cxadr: inferred by curator [TRRUST]; PMID 24478392, 29087512
- Sod2: inferred by curator [TRRUST]; PMID 22009531, 29087512
- Rac2: inferred by curator [TRRUST]; PMID 29087512, 10098607
- Vegfa: inferred by curator [TRRUST]; PMID 14662796, 10910082, 9264407, 16835303, 11191053, 29087512 and 3 more
- Slc9a2: inferred by curator [TRRUST]; PMID 29087512, 11287330; inferred by curator [TRRUST]; PMID 29087512, 11287330
- Gabra6: inferred by curator [TRRUST]; PMID 17652716, 29087512
- Il5ra: inferred by curator [TRRUST]; PMID 19231596, 29087512
- Cdk5r1: inferred by curator [TRRUST]; PMID 29087512, 11724806
- Kctd13: inferred by curator [TRRUST]; PMID 15757666, 29087512
- Lpl: inferred by curator [TRRUST]; PMID 29087512, 15755745
- Trf: inferred by curator [TRRUST]; PMID 8548503, 29087512
- Fasl: inferred by curator [TRRUST]; PMID 11745351, 29087512
- Parp1: inferred by curator [TRRUST]; PMID 29087512, 17961220
- Muc5ac: inferred by curator [TRRUST]; PMID 14570593, 29087512; inferred by curator [TRRUST]; PMID 14570593, 29087512; inferred by curator [TRRUST]; PMID 14570593, 29087512
- Ecm1: inferred by curator [TRRUST]; PMID 29087512, 9931498
- Syn2: inferred by curator [TRRUST]; PMID 29087512, 8034599
- Nr5a1: inferred by curator [TRRUST]; PMID 29087512, 9013759
- Lmna: inferred by curator [TRRUST]; PMID 29087512, 15219855
- Bmp2: inferred by curator [TRRUST]; PMID 29087512, 17317039
- Smad7: inferred by curator [TRRUST]; PMID 10843994, 29087512
- Hmgcr: inferred by curator [TRRUST]; PMID 29087512, 23315940
- Cdkn1a: inferred by curator [TRRUST]; PMID 18381445, 17090534, 29087512, 23329847, 23066038, 8995437
- Slc2a3: inferred by curator [TRRUST]; PMID 29087512, 15054091
- Itga6: inferred by curator [TRRUST]; PMID 17652716, 29087512
- Epas1: inferred by curator [TRRUST]; PMID 16394508, 29087512
- Bsx: inferred by curator [TRRUST]; PMID 17944879, 29087512
- Alox8: inferred by curator [TRRUST]; PMID 14711820, 29087512
- Sell: inferred by curator [TRRUST]; PMID 19041738, 29087512
- Ngb: inferred by curator [TRRUST]; PMID 29087512, 22239089
- Gfap: inferred by curator [TRRUST]; PMID 23832770, 29087512
- Acsl4: inferred by curator [TRRUST]; PMID 29087512, 23376217
- Ucp2: inferred by curator [TRRUST]; PMID 11150307, 29087512
- Hgf: inferred by curator [TRRUST]; PMID 9223667, 29087512
- Nr1h3 (nuclear receptor subfamily 1, group H, member 3): inferred by curator [TRRUST]; PMID 10675617, 29087512
- Acta2: inferred by curator [TRRUST]; PMID 29087512, 12110667
- Csf1: inferred by curator [TRRUST]; PMID 29087512, 8407965
- Egr1: inferred by curator [TRRUST]; PMID 29087512, 8349585
- Col1a2: inferred by curator [TRRUST]; PMID 29087512, 9143363
- Srebf1: inferred by curator [TRRUST]; PMID 20179320, 15462672, 10918064, 24458133, 29087512, 23315940
- Abcb1a: inferred by curator [TRRUST]; PMID 8103518, 29087512
- Parg: inferred by curator [TRRUST]; PMID 29087512, 22915039
- Ivl: inferred by curator [TRRUST]; PMID 29087512, 15025563
- Naa16: inferred by curator [TRRUST]; PMID 12904181, 29087512
- Ren1: inferred by curator [TRRUST]; PMID 14761860, 29087512
- Proc: inferred by curator [TRRUST]; PMID 21745612, 29087512
- Mta2: inferred by curator [TRRUST]; PMID 11368903, 29087512
- Adcyap1r1: inferred by curator [TRRUST]; PMID 29087512, 24045949
- Cebpa: inferred by curator [TRRUST]; PMID 29087512, 10373535
- Tgm1: inferred by curator [TRRUST]; PMID 29087512, 15061870
- Sh3gl1: inferred by curator [TRRUST]; PMID 16990610, 29087512
- Tlr2: inferred by curator [TRRUST]; PMID 29087512, 11739511
- Lhx4: inferred by curator [TRRUST]; PMID 29087512, 18053794
- Plaur: inferred by curator [TRRUST]; PMID 7929309, 29087512
- Tspo: inferred by curator [TRRUST]; PMID 17402746, 29087512
- Pou5f1: inferred by curator [TRRUST]; PMID 10512200, 29087512, 8152920
- Mmp28: inferred by curator [TRRUST]; PMID 11574168, 29087512; inferred by curator [TRRUST]; PMID 11574168, 29087512
- Pde6b: inferred by curator [TRRUST]; PMID 15781457, 29087512
- Cd79a: inferred by curator [TRRUST]; PMID 11000405, 29087512
- Fbln1: inferred by curator [TRRUST]; PMID 29087512, 11829738
- Il2: inferred by curator [TRRUST]; PMID 10656874, 29087512
- Tal1: inferred by curator [TRRUST]; PMID 9786909, 29087512
- Rhox5: inferred by curator [TRRUST]; PMID 19285002, 29087512
- Scarb1: inferred by curator [TRRUST]; PMID 29087512, 23192982
- Pgr: inferred by curator [TRRUST]; PMID 29087512, 20087433
- Wnt9a: inferred by curator [TRRUST]; PMID 24778176, 29087512
- Agt: inferred by curator [TRRUST]; PMID 29087512, 12032593
- Ifitm5: inferred by curator [TRRUST]; PMID 23530031, 29087512
- Ccnd2: inferred by curator [TRRUST]; PMID 29087512, 9339900
- Kcnn3 (potassium intermediate/small conductance calcium-activated channel, subfamily N, member 3): inferred by curator [TRRUST]; PMID 20682843, 29087512
- Adcy4: inferred by curator [TRRUST]; PMID 29087512, 18388192
- Cend1: inferred by curator [TRRUST]; PMID 29087512, 16181419
- Tnfaip3: inferred by curator [TRRUST]; PMID 15843561, 29087512
- Mbp: inferred by curator [TRRUST]; PMID 1690988, 29087512, 10457364
- Bfsp1 (beaded filament structural protein 1, in lens-CP94): inferred by curator [TRRUST]; PMID 9651486, 29087512
- Cd14: inferred by curator [TRRUST]; PMID 9125541, 29087512
- Oprd1: inferred by curator [TRRUST]; PMID 11455020, 29087512
- Ptges2: inferred by curator [TRRUST]; PMID 17064959, 29087512
- Met: inferred by curator [TRRUST]; PMID 10713700, 12473536, 29087512, 12569082, 21831840
- Slc5a1: inferred by curator [TRRUST]; PMID 29087512, 20060848, 15664265
- Tesc: inferred by curator [TRRUST]; PMID 29087512, 20540995
- Mgarp: inferred by curator [TRRUST]; PMID 23209644, 29087512
- Ptgs2: inferred by curator [TRRUST]; PMID 29087512, 17012241
- Sod3: inferred by curator [TRRUST]; PMID 29087512, 15451065
- Lipe: inferred by curator [TRRUST]; PMID 29087512, 11812735
- Tyms: inferred by curator [TRRUST]; PMID 9218479, 29087512
- Cdkn2d: inferred by curator [TRRUST]; PMID 15107822, 29087512
- Nrgn: inferred by curator [TRRUST]; PMID 29087512, 21068393
- Cox4i1: inferred by curator [TRRUST]; PMID 29087512, 1331086
- Dck: inferred by curator [TRRUST]; PMID 29087512, 15548386
- Col5a1: inferred by curator [TRRUST]; PMID 29087512, 20888414
- Atp12a: inferred by curator [TRRUST]; PMID 19420113, 29087512
- Alox5: inferred by curator [TRRUST]; PMID 23720274, 29087512
- Bach1: inferred by curator [TRRUST]; PMID 29087512, 11530014
- Star: inferred by curator [TRRUST]; PMID 29087512, 10919277
- Tfap2c: inferred by curator [TRRUST]; PMID 29087512, 12801994
- Setdb1 (SET domain, bifurcated 1): inferred by curator [TRRUST]; PMID 17142323, 29087512
- St8sia1: inferred by curator [TRRUST]; PMID 29087512, 11098147
- Prdx5 (peroxiredoxin 5): inferred by curator [TRRUST]; PMID 29087512, 10395907
- Dand5: inferred by curator [TRRUST]; PMID 29087512, 9164849
- Col1a1: inferred by curator [TRRUST]; PMID 29087512, 9870870
- Oprm1: inferred by curator [TRRUST]; PMID 29087512, 9765304, 12670713
- Slc25a4: inferred by curator [TRRUST]; PMID 29087512, 14720305
- Col2a1: inferred by curator [TRRUST]; PMID 29087512, 11447232
- Rho: inferred by curator [TRRUST]; PMID 15781457, 29087512
- Mmp2: inferred by curator [TRRUST]; PMID 19770485, 29087512
- Insr: inferred by curator [TRRUST]; PMID 29087512, 12665574
- Plaat3: inferred by curator [TRRUST]; PMID 29087512, 12054540
- Abcc1: inferred by curator [TRRUST]; PMID 9865734, 29087512
- Apoe: inferred by curator [TRRUST]; PMID 18467438, 29087512
- Oprk1: inferred by curator [TRRUST]; PMID 29087512, 12171913
- Ngfr: inferred by curator [TRRUST]; PMID 21105874, 29087512
- Cadm1: inferred by curator [TRRUST]; PMID 29087512, 21672091
- Jund (jun D proto-oncogene, AP-1 transcription factor subunit): inferred by curator [TRRUST]; PMID 1714380, 29087512
- Slc2a1 (solute carrier family 2 (facilitated glucose transporter), member 1): inferred by curator [TRRUST]; PMID 18154738, 18249093, 29087512
- Kdm5a: inferred by curator [TRRUST]; PMID 25015565, 29087512
- Bace1: inferred by curator [TRRUST]; PMID 29087512, 14701757
- Pde6a: inferred by curator [TRRUST]; PMID 29087512, 9770645
- Bglap: inferred by curator [TRRUST]; PMID 29087512, 21820092
- Dmd: inferred by curator [TRRUST]; PMID 15550398, 29087512, 19943855
- Nr1h2: inferred by curator [TRRUST]; PMID 10675617, 29087512
- Asah1: inferred by curator [TRRUST]; PMID 29087512, 16500425
- Mrc1: inferred by curator [TRRUST]; PMID 29087512, 9354684
- Phgdh: inferred by curator [TRRUST]; PMID 29087512, 15139021
- Il6: inferred by curator [TRRUST]; PMID 29087512, 15688401
- Nfatc1: inferred by curator [TRRUST]; PMID 18156209, 29087512
- Prkar2b: inferred by curator [TRRUST]; PMID 1332964, 29087512
- Rnls: inferred by curator [TRRUST]; PMID 29087512, 25295465
- Ccl2: inferred by curator [TRRUST]; PMID 9042660, 12682245, 29087512, 10636866
- Gpc4: inferred by curator [TRRUST]; PMID 29087512, 15297147
- Aplp1: inferred by curator [TRRUST]; PMID 29087512, 8786110
- Il10: inferred by curator [TRRUST]; PMID 29087512, 10861064, 10861063
- Prdx6: inferred by curator [TRRUST]; PMID 29087512, 10395907
- Nrp1: inferred by curator [TRRUST]; PMID 19590177, 29087512
- Smarcc1: inferred by curator [TRRUST]; PMID 29087512, 15187086
- Skil: inferred by curator [TRRUST]; PMID 17625116, 29087512
- Tert: inferred by curator [TRRUST]; PMID 29087512, 15511642, 11562751
- Atxn3: inferred by curator [TRRUST]; PMID 15233999, 29087512
- Notch1 (notch 1): inferred by curator [TRRUST]; PMID 24301524, 29087512
- Serpine1: inferred by curator [TRRUST]; PMID 17890327, 29087512
- Slc7a5: inferred by curator [TRRUST]; PMID 17023546, 29087512
- Riox2: inferred by curator [TRRUST]; PMID 24324617, 29087512
- Jak3: inferred by curator [TRRUST]; PMID 29087512, 16518416
- Ahr: inferred by curator [TRRUST]; PMID 8806768, 20478378, 29087512, 9778040
- Timp3: inferred by curator [TRRUST]; PMID 29087512, 20056610
- Sirt1: inferred by curator [TRRUST]; PMID 29087512, 23843607, 21216258
- Ar: inferred by curator [TRRUST]; PMID 29087512, 22347450
- Sparc: inferred by curator [TRRUST]; PMID 20687958, 29087512
- Src: inferred by curator [TRRUST]; PMID 29087512, 10625617
- Krt5 (keratin 5): inferred by curator [TRRUST]; PMID 29087512, 12024040
- Myc (Myc proto-oncogene, bHLH transcription factor): inferred by curator [TRRUST]; PMID 12153142, 29087512
- Ltf: inferred by curator [TRRUST]; PMID 15265983, 29087512
- Lhcgr: inferred by curator [TRRUST]; PMID 11174851, 29087512
- Acaca: inferred by curator [TRRUST]; PMID 8576128, 29087512
- Hba-x: inferred by curator [TRRUST]; PMID 29087512, 22696638
- Hmgcl: inferred by curator [TRRUST]; PMID 29087512, 8617516
- Icam1: inferred by curator [TRRUST]; PMID 29087512, 11788788
- Slc11a1: inferred by curator [TRRUST]; PMID 29087512, 12840021
- Dnmt1: inferred by curator [TRRUST]; PMID 29087512, 12071960, 23457487
- Mgp (matrix Gla protein): inferred by curator [TRRUST]; PMID 29087512, 19306294
- Ccnd1: inferred by curator [TRRUST]; PMID 19850937, 29087512, 10611246
- Mapk1: inferred by curator [TRRUST]; PMID 12220517, 10727414, 29087512
- Bglap2: inferred by curator [TRRUST]; PMID 29087512, 21820092
- Abcc6: inferred by curator [TRRUST]; PMID 29087512, 17214963
- Cox17 (cytochrome c oxidase assembly protein 17, copper chaperone): inferred by curator [TRRUST]; PMID 11997103, 29087512
- Sp4: inferred by curator [TRRUST]; PMID 11245974, 29087512
- Mif: inferred by curator [TRRUST]; PMID 19747950, 29087512
- Heca: inferred by curator [TRRUST]; PMID 29087512, 16949047; inferred by curator [TRRUST]; PMID 29087512, 16949047
- Prkra: inferred by curator [TRRUST]; PMID 16339759, 29087512
- Mertk: inferred by curator [TRRUST]; PMID 29087512, 12153576
- Nectin2: inferred by curator [TRRUST]; PMID 16250013, 29087512
- Mmp9: inferred by curator [TRRUST]; PMID 8226872, 29087512
- Bmp4: inferred by curator [TRRUST]; PMID 29087512, 21411747
- Mfn2: inferred by curator [TRRUST]; PMID 22253285, 29087512
- Slc38a1: inferred by curator [TRRUST]; PMID 12904181, 29087512
- Pcyt1a: inferred by curator [TRRUST]; PMID 10744779, 12794070, 16484221, 15247247, 29087512, 16157598 and 1 more
- Abca1: inferred by curator [TRRUST]; PMID 22711909, 29087512
- Brip1: inferred by curator [TRRUST]; PMID 29087512, 11530014
- Hinfp: inferred by curator [TRRUST]; PMID 17826007, 29087512
- Fabp6: inferred by curator [TRRUST]; PMID 11684682, 29087512
- App: inferred by curator [TRRUST]; PMID 29087512, 14715929
- Tnf: inferred by curator [TRRUST]; PMID 20221720, 12509451, 29087512
- Ppm1a: inferred by curator [TRRUST]; PMID 29087512, 10964515
- Tnfsf11: inferred by curator [TRRUST]; PMID 16052479, 29087512
- Nat2: inferred by curator [TRRUST]; PMID 12904181, 29087512
- Rest: inferred by curator [TRRUST]; PMID 21179468, 29087512
- Csf1r: inferred by curator [TRRUST]; PMID 29087512, 9506963
- Htr1a: inferred by curator [TRRUST]; PMID 29087512, 8626793
- Bmal1: inferred by curator [TRRUST]; PMID 29087512, 24030830
- Loricrin: inferred by curator [TRRUST]; PMID 29087512, 23341029
- Klf16: inferred by curator [TRRUST]; PMID 29087512, 18472212
- Pemt: inferred by curator [TRRUST]; PMID 29087512, 20150657
- Hmga2: inferred by curator [TRRUST]; PMID 11802722, 29087512, 12799440
- Napepld: inferred by curator [TRRUST]; PMID 29087512, 21233218
- Tpt1: inferred by curator [TRRUST]; PMID 21858218, 29087512, 14755691, 11997040
- Thra: inferred by curator [TRRUST]; PMID 29087512, 14715929
- Pkd1: inferred by curator [TRRUST]; PMID 29087512, 17890878
- Ces2c: inferred by curator [TRRUST]; PMID 29087512, 15283701
- Lgals1: inferred by curator [TRRUST]; PMID 9931450, 29087512, 10760565
- Jun: inferred by curator [TRRUST]; PMID 29087512, 8007947
- Nkx2-1: inferred by curator [TRRUST]; PMID 15264213, 29087512
- Hmga1: inferred by curator [TRRUST]; PMID 29087512, 22389255
- Mgst1: inferred by curator [TRRUST]; PMID 29087512, 21216258
- Nf1: inferred by curator [TRRUST]; PMID 10435592, 29087512
- Socs3: inferred by curator [TRRUST]; PMID 22311708, 29087512, 18571793
- Fos: inferred by curator [TRRUST]; PMID 29087512, 7702750
- Bhlhe40: inferred by curator [TRRUST]; PMID 12657651, 29087512
- Nanog: inferred by curator [TRRUST]; PMID 29087512, 16541131
- Ascl2: inferred by curator [TRRUST]; PMID 23071113, 29087512
- Cdkn1c: inferred by curator [TRRUST]; PMID 18513743, 29087512
- Irs1: inferred by curator [TRRUST]; PMID 29087512, 8544845
- Csrp2: inferred by curator [TRRUST]; PMID 9553112, 29087512
- Pld2: inferred by curator [TRRUST]; PMID 23898047, 29087512
- Acss1: inferred by curator [TRRUST]; PMID 14960588, 29087512
- Epor: inferred by curator [TRRUST]; PMID 21029371, 29087512, 8521844
- Cirbp: inferred by curator [TRRUST]; PMID 29087512, 23046908
- Ets1: inferred by curator [TRRUST]; PMID 16300938, 29087512
- Cdkn2c: inferred by curator [TRRUST]; PMID 22504641, 29087512
- Txlng: inferred by curator [TRRUST]; PMID 29087512, 23463631
